Relations of Homo sapiens RFC4 in curated interaction databases, through Pathway Commons

RFC4 interacts with ABCE1 (BioGRID) [PMID 25659154]; ABCF1 (BioGRID) [PMID 22863883]; AHCY (IntAct) [PMID 28877994]; ANLN (BioGRID) [PMID 31586073]; ATAD5 (IntAct/BioGRID) [PMID 20147293, 24981860, 28514442, 31160570, 33961781]; BAP1 (BioGRID) [PMID 35446349]; BIRC3 (BioGRID) [PMID 30948266]; BLM (BioGRID) [PMID 35831314]; BRCA1 (BioGRID) [PMID 25184681]; BRD2 (BioGRID) [PMID 31753913]; BRD3 (BioGRID) [PMID 30554943, 31753913]; BRD4 (IntAct/BioGRID) [PMID 12192049, 24981860, 30554943, 31753913, 32416067, 35831314]; BRD7 (BioGRID) [PMID 30940648]; CAPRIN1 (BioGRID) [PMID 35271311]; CAPZB (BioGRID) [PMID 35271311]; CCNA2 (BioGRID) [PMID 35831314]; CCND1 (BioGRID) [PMID 21654808]; CCT7 (HPRD) [PMID 12192049]; CCT8L2 (BioGRID) [PMID 33961781]; CD247 (IntAct) [PMID 24502978]; CD58 (IntAct/BioGRID) [PMID 28514442]; CDC5L (IntAct/BioGRID) [PMID 20467437]; CDK2 (BioGRID) [PMID 35831314]; CDK4 (HPRD) [PMID 10353443]; CDK9 (BioGRID) [PMID 17643375].
RFC4 interacts with CFTR (IntAct) [PMID 26618866, 36012204]; CHMP4B (BioGRID) [PMID 31586073]; CHTF18 (IntAct/BioGRID/HPRD) [PMID 11486023, 12930902, 28514442, 33961781]; CHTF8 (IntAct/BioGRID/HPRD) [PMID 12930902, 28514442, 33961781]; CIC (BioGRID) [PMID 29844126]; CIT (BioGRID) [PMID 31586073]; CTDP1 (IntAct/BioGRID) [PMID 31240132]; CTTN (IntAct) [PMID 28877994]; CUL3 (BioGRID) [PMID 35563538]; CYLD (BioGRID) [PMID 31067453]; DDRGK1 (BioGRID) [PMID 32807901]; DDX1 (BioGRID) [PMID 22863883]; DDX24 (BioGRID) [PMID 35864588]; DERPC (HPRD) [PMID 12930902]; DHX9 (BioGRID) [PMID 22863883]; DIMT1 (BioGRID) [PMID 22863883]; DOT1L (BioGRID) [PMID 35850772]; DSCC1 (IntAct/BioGRID/HPRD) [PMID 12930902, 26186194, 28514442, 33961781, 35831314]; DVL2 (BioGRID) [PMID 36398662]; ECT2 (BioGRID) [PMID 31586073]; EDC4 (BioGRID) [PMID 22863883]; EFTUD2 (BioGRID) [PMID 28515276]; EGFR (BioGRID) [PMID 24797263]; EIF2B2 (BioGRID) [PMID 22863883]; EIF2B3 (BioGRID) [PMID 22863883].
RFC4 interacts with EP300 (BioGRID) [PMID 33742100]; EPHA4 (IntAct/BioGRID) [PMID 28514442, 33961781]; EPRS1 (BioGRID) [PMID 22863883]; ESR2 (IntAct/BioGRID) [PMID 21182203, 29509190]; EWSR1 (BioGRID) [PMID 24999758]; FAN1 (BioGRID) [PMID 20603015]; FANCD2 (BioGRID) [PMID 31180492]; FBXO45 (IntAct/BioGRID) [PMID 27173435]; FKBP3 (BioGRID) [PMID 22863883]; FLII (BioGRID) [PMID 22863883]; FN1 (BioGRID) [PMID 19738201]; FOXA1 (BioGRID) [PMID 30572598]; FSCN1 (IntAct/BioGRID) [PMID 20603015, 31298480]; FZR1 (BioGRID) [PMID 33306668]; G3BP1 (BioGRID) [PMID 26777405]; G3BP2 (BioGRID) [PMID 35271311]; GABARAPL2 (IntAct) [PMID 20562859]; GATA4 (BioGRID) [PMID 35182466]; GRB7 (BioGRID) [PMID 34718347]; GRWD1 (BioGRID) [PMID 29991511]; H2AC4 (BioGRID) [PMID 27248496]; H2AC8 (BioGRID) [PMID 27248496]; H2AZ1 (BioGRID) [PMID 35271311]; H2BC10 (BioGRID) [PMID 34079125]; H2BC21 (BioGRID) [PMID 35271311].
RFC4 interacts with H2BC4 (BioGRID) [PMID 34079125]; H2BC6 (BioGRID) [PMID 34079125]; H2BC7 (BioGRID) [PMID 34079125]; H2BC8 (BioGRID) [PMID 34079125]; H3-3A (BioGRID) [PMID 36089195]; H3-3B (BioGRID) [PMID 36089195]; H3C1 (IntAct/BioGRID) [PMID 29568061, 36089195]; H3C10 (IntAct/BioGRID) [PMID 29568061, 36089195]; H3C11 (IntAct/BioGRID) [PMID 29568061, 36089195]; H3C12 (IntAct/BioGRID) [PMID 29568061, 36089195]; H3C2 (IntAct/BioGRID) [PMID 29568061, 36089195]; H3C3 (IntAct/BioGRID) [PMID 29568061, 36089195]; H3C4 (IntAct/BioGRID) [PMID 29568061, 36089195]; H3C6 (IntAct/BioGRID) [PMID 29568061, 36089195]; H3C7 (IntAct/BioGRID) [PMID 29568061, 36089195]; H3C8 (IntAct/BioGRID) [PMID 29568061, 36089195]; H4C1 (BioGRID) [PMID 27248496, 30804502]; H4C11 (BioGRID) [PMID 27248496, 30804502]; H4C12 (BioGRID) [PMID 27248496, 30804502]; H4C13 (BioGRID) [PMID 27248496, 30804502]; H4C14 (BioGRID) [PMID 27248496, 30804502]; H4C15 (BioGRID) [PMID 27248496, 30804502]; H4C16 (BioGRID) [PMID 27248496, 30804502]; H4C2 (BioGRID) [PMID 27248496, 30804502]; H4C3 (BioGRID) [PMID 27248496, 30804502].
RFC4 interacts with H4C4 (BioGRID) [PMID 27248496, 30804502]; H4C5 (BioGRID) [PMID 27248496, 30804502]; H4C6 (BioGRID) [PMID 27248496, 30804502]; H4C8 (BioGRID) [PMID 27248496, 30804502]; H4C9 (BioGRID) [PMID 27248496, 30804502]; HDAC1 (HPRD) [PMID 12045192]; HDAC6 (BioGRID) [PMID 35676659]; HDGF (IntAct/BioGRID) [PMID 21907836]; HDLBP (BioGRID) [PMID 36244648]; HEXIM1 (BioGRID) [PMID 29845934]; HIF1A (BioGRID) [PMID 27320910]; HIRIP3 (IntAct/BioGRID) [PMID 24981860]; HNRNPCL2 (BioGRID) [PMID 33961781]; HNRNPM (BioGRID) [PMID 22863883]; HNRNPU (IntAct/BioGRID) [PMID 22863883, 22939629, 26496610]; HSPA1A (BioGRID) [PMID 32687490]; HSPA1B (BioGRID) [PMID 32687490]; HSPA7 (BioGRID) [PMID 32687490]; HUS1 (BioGRID/HPRD) [PMID 11907025, 35271311]; IBTK (IntAct/BioGRID) [PMID 26496610]; IGF2BP3 (BioGRID) [PMID 22863883]; IL13RA2 (IntAct/BioGRID) [PMID 28514442, 33961781]; ILF2 (BioGRID) [PMID 22863883]; JUN (IntAct) [PMID 25609649]; KDM4A (IntAct) [PMID 23871696].
RFC4 interacts with KIF23 (BioGRID) [PMID 31586073]; L1TD1 (IntAct) [PMID 25702638]; LIN28A (IntAct) [PMID 34816099]; LRRK2 (IntAct) [PMID 31046837]; LY86 (BioGRID) [PMID 33961781]; MAFB (BioGRID) [PMID 31822558]; MAST1 (IntAct/BioGRID) [PMID 32707033]; MCM3 (BioGRID) [PMID 22939629]; MCM9 (BioGRID) [PMID 26300262, 26870752]; MDC1 (BioGRID) [PMID 22990118]; MEN1 (BioGRID) [PMID 35850772]; MEPCE (BioGRID) [PMID 17643375]; MLH1 (BioGRID) [PMID 35831314]; MOB3C (BioGRID) [PMID 37536630]; MPG (BioGRID) [PMID 23537643]; MRE11 (BioGRID) [PMID 22863883, 35831314]; MSH2 (BioGRID) [PMID 35831314]; MSH6 (BioGRID) [PMID 35831314]; MYC (IntAct/BioGRID) [PMID 17353931, 21150319, 29467282, 30415952, 35013218, 36424410]; MYSM1 (BioGRID) [PMID 32466590]; NAA40 (BioGRID) [PMID 33916271]; NAPA (IntAct) [PMID 28877994]; NAPG (IntAct) [PMID 28877994]; NBN (BioGRID) [PMID 35831314]; NCSTN (BioGRID) [PMID 22939629].
RFC4 interacts with NELFB (BioGRID) [PMID 22863883]; NEURL4 (IntAct/BioGRID) [PMID 27173435]; NFATC1 (BioGRID) [PMID 27637333]; NFATC2 (BioGRID) [PMID 27637333]; NFX1 (BioGRID) [PMID 31059266]; NKX2-1 (BioGRID) [PMID 28192407]; NMT1 (BioGRID) [PMID 22863883]; NOP56 (IntAct/BioGRID) [PMID 26496610]; NOTCH1 (IntAct/BioGRID) [PMID 23022380]; NPM1 (BioGRID) [PMID 18212063, 35271311]; NR5A1 (IntAct) [PMID 24635384]; NTRK1 (BioGRID) [PMID 25921289]; OAS3 (IntAct/BioGRID) [PMID 30833792]; PARP1 (BioGRID) [PMID 35271311]; PAXIP1 (BioGRID) [PMID 22990118]; PCNA (IntAct/DIP/BioGRID/HPRD) [PMID 9228079, 10051561, 12171929, 12400013, 22939629, 24958773 and 3 more]; PHGDH (IntAct) [PMID 28877994]; PIDD1 (BioGRID) [PMID 21415862]; PLEKHA4 (BioGRID) [PMID 31091453]; PLEKHA7 (IntAct) [PMID 28877994]; PML (BioGRID) [PMID 18212063]; PMS1 (BioGRID) [PMID 17148452]; POLA1 (BioGRID) [PMID 35831314]; POLA2 (BioGRID) [PMID 35831314]; PRAME (BioGRID) [PMID 22912744].
RFC4 interacts with PREX1 (BioGRID) [PMID 35831314]; PRKN (BioGRID) [PMID 24244333, 35256949]; PSPC1 (BioGRID) [PMID 35271311]; PTEN (BioGRID) [PMID 31685992, 32249768]; PTK2 (IntAct/BioGRID) [PMID 32707033]; QARS1 (BioGRID) [PMID 22863883]; RAB27A (IntAct/BioGRID) [PMID 30833792]; RAD1 (IntAct/BioGRID/HPRD) [PMID 11907025, 28514442, 33961781, 35831314]; RAD17 (IntAct/DIP/BioGRID/HPRD) [PMID 11907025, 12400013, 14605214, 14624239, 28514442, 33961781 and 1 more]; RAD50 (BioGRID) [PMID 35831314]; RAD9A (BioGRID/HPRD) [PMID 11907025, 35271311]; RAF1 (BioGRID) [PMID 36244648]; RARA (BioGRID) [PMID 18212063, 35271311]; RECQL4 (BioGRID) [PMID 29229926]; RFC1 (IntAct/BioGRID/HPRD) [PMID 9092549, 9488738, 12192049, 18245774, 22939629, 26344197 and 3 more]; RFC2 (IntAct/DIP/BioGRID/HPRD) [PMID 9092549, 9228079, 9488738, 9751713, 11907025, 12192049 and 9 more]; RFC3 (IntAct/DIP/BioGRID/HPRD) [PMID 8692848, 9092549, 9228079, 9488738, 11907025, 12192049 and 7 more]; RFC5 (IntAct/DIP/BioGRID/HPRD) [PMID 9092549, 9228079, 9488738, 9751713, 11907025, 12192049 and 15 more]; RNF2 (BioGRID) [PMID 24457600]; RNF41 (IntAct/BioGRID) [PMID 21516116, 25416956, 27803151, 32296183]; RNF8 (BioGRID) [PMID 35831895]; RPA1 (BioGRID) [PMID 24332808, 26474068]; RPA2 (BioGRID) [PMID 24332808]; RPA3 (IntAct/BioGRID) [PMID 24332808, 24981860]; RPAP2 (BioGRID) [PMID 17643375].
RFC4 interacts with RPL10 (IntAct/BioGRID) [PMID 26496610]; RPL26L1 (BioGRID) [PMID 22863883]; RPL5 (BioGRID) [PMID 35271311]; RPN1 (IntAct) [PMID 28877994]; RPRD1B (IntAct) [PMID 28877994]; RPS16 (BioGRID) [PMID 35271311]; RPS6 (IntAct/BioGRID) [PMID 29568061]; RPSA (IntAct) [PMID 28877994]; RRBP1 (IntAct) [PMID 28877994]; RSPRY1 (IntAct) [PMID 28877994]; RTCB (BioGRID) [PMID 22863883]; RTRAF (BioGRID) [PMID 22863883]; RUVBL2 (BioGRID) [PMID 17643375]; RYBP (IntAct) [PMID 34316702]; SAFB (IntAct) [PMID 28877994]; SDC4 (IntAct) [PMID 28877994]; SEC13 (IntAct) [PMID 28877994]; SEC23A (IntAct) [PMID 28877994]; SEC23B (IntAct) [PMID 28877994]; SEC24C (IntAct) [PMID 28877994]; SEH1L (IntAct) [PMID 28877994]; SEMA7A (IntAct) [PMID 28877994]; SEPHS1 (IntAct) [PMID 28877994]; SEPTIN2 (IntAct) [PMID 28877994]; SEPTIN7 (IntAct) [PMID 28877994].
RFC4 interacts with SERPINH1 (IntAct) [PMID 28877994]; SET (IntAct) [PMID 28877994]; SETD1A (IntAct) [PMID 28877994]; SETD3 (BioGRID) [PMID 26186194]; SF1 (IntAct) [PMID 28877994]; SFPQ (IntAct) [PMID 28877994]; SGF29 (IntAct) [PMID 28877994]; SGTA (IntAct) [PMID 28877994]; SH3GL1 (IntAct) [PMID 28877994]; SH3KBP1 (IntAct) [PMID 28877994]; SHKBP1 (IntAct) [PMID 28877994]; SIPA1L3 (IntAct) [PMID 28877994]; SLBP (IntAct) [PMID 28877994]; SMARCAD1 (BioGRID) [PMID 21549307]; SMN1 (IntAct) [PMID 28877994]; SMN2 (IntAct) [PMID 28877994]; SMTN (IntAct) [PMID 28877994]; SNRNP70 (IntAct/BioGRID) [PMID 28877994, 29802200]; SNW1 (IntAct/BioGRID) [PMID 20467437, 28877994]; SNX9 (IntAct) [PMID 28877994]; SORBS1 (IntAct) [PMID 28877994]; SORBS2 (IntAct) [PMID 28877994]; SOX2 (BioGRID) [PMID 34732716]; SPAG9 (BioGRID) [PMID 35831314]; SPINT1 (IntAct) [PMID 28877994].
RFC4 interacts with SPRTN (BioGRID) [PMID 33567341]; SPTAN1 (IntAct) [PMID 28877994]; SPTBN1 (IntAct) [PMID 28877994]; SQSTM1 (IntAct/BioGRID) [PMID 28877994, 30581152]; SRC (IntAct) [PMID 28877994]; SRP68 (BioGRID) [PMID 35271311]; SRP9 (BioGRID) [PMID 35271311]; SRPK3 (IntAct/BioGRID) [PMID 32707033]; SRRM2 (IntAct) [PMID 28877994]; SRRT (IntAct) [PMID 28877994]; SSR1 (IntAct) [PMID 28877994]; SSRP1 (BioGRID) [PMID 35271311]; STOML2 (IntAct) [PMID 28877994]; STON2 (IntAct) [PMID 28877994]; SUMO2 (BioGRID) [PMID 32786267]; SWSAP1 (IntAct) [PMID 31665741]; TAF12 (IntAct/BioGRID) [PMID 28514442, 33961781]; TAF2 (IntAct/BioGRID) [PMID 28514442, 33961781]; TAF6 (IntAct/BioGRID) [PMID 28514442]; TAF9B (IntAct/BioGRID) [PMID 28514442, 33961781]; TAGLN (IntAct) [PMID 32774160]; TANK (IntAct/BioGRID) [PMID 30561431]; TARDBP (BioGRID) [PMID 20020773]; TERF2IP (BioGRID) [PMID 34079125]; TES (BioGRID) [PMID 28378594].
RFC4 interacts with TGM2 (BioGRID) [PMID 35831314]; THOC5 (BioGRID) [PMID 35831314]; TIPARP (BioGRID) [PMID 35439318]; TOP1 (BioGRID) [PMID 35271311]; TP53 (BioGRID) [PMID 23443559, 34795231]; TRAIP (BioGRID) [PMID 27462463]; TRIM28 (BioGRID) [PMID 29955894]; TRIM29 (BioGRID) [PMID 26095369]; TRIM33 (BioGRID) [PMID 26344197]; TRIM67 (BioGRID) [PMID 36215168]; UBQLN2 (BioGRID) [PMID 30442662]; UFL1 (BioGRID) [PMID 32807901]; UIMC1 (IntAct/BioGRID) [PMID 19615732]; USP11 (BioGRID) [PMID 36490346]; USP20 (IntAct/BioGRID) [PMID 19615732]; VCAM1 (IntAct) [PMID 22623428]; WWOX (BioGRID) [PMID 30619736]; WWP2 (BioGRID) [PMID 31048545]; XRCC5 (BioGRID) [PMID 35831314]; YBX3 (BioGRID) [PMID 22863883]; YWHAZ (IntAct) [PMID 15161933]; ZBTB38 (BioGRID) [PMID 29490077]; ZBTB7A (BioGRID) [PMID 26446488]; ZC3H18 (BioGRID) [PMID 29298432]; ZNF746 (BioGRID) [PMID 25315684].
RFC4 interacts with ZRANB1 (BioGRID) [PMID 35944360].
RFC4 is in a complex with ATM (CORUM) [PMID 10783165]; BLM (CORUM) [PMID 10783165]; BRCA1 (CORUM) [PMID 10783165]; BRD4 (CORUM) [PMID 12192049]; CCNA2 (CORUM) [PMID 12006500]; CDK2 (CORUM) [PMID 12006500]; CHTF18 (CORUM) [PMID 12171929, 12930902, 17545166]; CHTF8 (CORUM) [PMID 12930902, 17545166]; DSCC1 (CORUM) [PMID 12930902, 17545166]; HUS1 (CORUM) [PMID 11572977, 12578958]; MLH1 (CORUM) [PMID 10783165]; MRE11 (CORUM) [PMID 10783165]; MSH2 (CORUM) [PMID 10783165]; MSH6 (CORUM) [PMID 10783165]; NBN (CORUM) [PMID 10783165]; PCNA (CORUM) [PMID 12171929]; POLA1 (CORUM) [PMID 12006500]; POLA2 (CORUM) [PMID 12006500]; POLH (CORUM) [PMID 17545166]; PPP2R1A (CORUM) [PMID 15655353]; RAD1 (CORUM) [PMID 11572977, 12578958]; RAD17 (IntAct/CORUM) [PMID 11572977, 11907025, 12578958, 14624239, 14681455, 15952889 and 1 more]; RAD50 (CORUM) [PMID 10783165]; RAD9A (CORUM) [PMID 11572977, 12578958]; RFC1 (IntAct/CORUM) [PMID 1670772, 8692848, 9488738, 10783165, 12006500, 12192049 and 2 more].
RFC4 is in a complex with RFC2 (IntAct/CORUM) [PMID 1670772, 8692848, 9488738, 10783165, 11572977, 11907025 and 10 more]; RFC3 (IntAct/CORUM) [PMID 1670772, 8692848, 9488738, 11572977, 11907025, 12006500 and 9 more]; RFC5 (IntAct/CORUM) [PMID 1670772, 8692848, 9488738, 11572977, 11907025, 12006500 and 9 more].